microRNA set: response to hypoxia
Species: Homo sapiens
Database: miEAA, miRPathDB GO Biological process mature

microRNAs (79):
hsa-let-7f-2-3p, hsa-miR-100-5p, hsa-miR-101-3p, hsa-miR-106a-5p, hsa-miR-1185-1-3p, hsa-miR-1185-2-3p, hsa-miR-125a-5p, hsa-miR-125b-5p, hsa-miR-126-3p, hsa-miR-130a-3p, hsa-miR-132-3p, hsa-miR-133b, hsa-miR-135a-5p, hsa-miR-138-5p, hsa-miR-141-3p, hsa-miR-143-3p, hsa-miR-144-3p, hsa-miR-145-5p, hsa-miR-146a-5p, hsa-miR-148a-3p, hsa-miR-155-5p, hsa-miR-181a-5p, hsa-miR-181b-5p, hsa-miR-181c-5p, hsa-miR-182-5p,
hsa-miR-184, hsa-miR-185-5p, hsa-miR-186-5p, hsa-miR-18a-5p, hsa-miR-193a-3p, hsa-miR-196b-5p, hsa-miR-199a-3p, hsa-miR-199a-5p, hsa-miR-19a-3p, hsa-miR-200a-3p, hsa-miR-200b-3p, hsa-miR-200c-3p, hsa-miR-205-5p, hsa-miR-206, hsa-miR-208a-3p, hsa-miR-21-5p, hsa-miR-210-3p, hsa-miR-212-3p, hsa-miR-22-3p, hsa-miR-221-3p, hsa-miR-223-3p, hsa-miR-23a-3p, hsa-miR-23b-3p, hsa-miR-26a-5p, hsa-miR-296-3p,
hsa-miR-29a-3p, hsa-miR-29b-3p, hsa-miR-30a-3p, hsa-miR-324-5p, hsa-miR-331-3p, hsa-miR-33b-5p, hsa-miR-34a-3p, hsa-miR-34a-5p, hsa-miR-34b-5p, hsa-miR-34c-5p, hsa-miR-369-5p, hsa-miR-378a-3p, hsa-miR-378b, hsa-miR-422a, hsa-miR-429, hsa-miR-4433b-3p, hsa-miR-448, hsa-miR-449a, hsa-miR-451a, hsa-miR-452-5p, hsa-miR-4638-3p, hsa-miR-494-3p, hsa-miR-5003-5p, hsa-miR-543, hsa-miR-574-3p,
hsa-miR-582-5p, hsa-miR-9-5p, hsa-miR-92a-3p, hsa-miR-935
